Organism: Homo sapiens
Source: Human Phenotype Ontology gene annotations

Genes with this phenotype in their diseases (1):
- CYP1B1 (cytochrome P450 family 1 subfamily B member 1): glaucoma 3A (OMIM:231300)

Phenotype: Late onset congenital glaucoma
Identifier: HP:0008041
Parent terms: is a Developmental glaucoma
